# PMC9170563-12885 2022 9665 MOESM3 ESM.docx-0-Candidata Target Genes Of CEBPB 3 CEBPB

Organism: Homo sapiens
Source: Enrichr library Rummagene transcription factors
Set type: gene sets mined from supplementary tables of open-access papers
Resource: https://rummagene.com/

Genes (205):
ABCA2, ACAT2, ACTL10, AIP, ALOXE3, ANK1, ANLN, APBA3, AQP8, ARHGEF33, ASXL2, ATP11A, AVPI1, BACE1, BCCIP, BGLAP, BTBD2, C2CD4C, C9, CALB2, CATSPERG, CATSPERH, CCDC88A, CCR3, CD320,
CDCA5, CDO1, CEP128, CFAP210, CHIA, CISH, CLEC10A, CLN8, CNP, COL23A1, COQ8B, CORO1B, CPT1B, CSNK1G1, CWF19L2, DARS2, DERL2, DIRAS2, DNAH1, DOCK8, DSE, DUSP12, DYNLT2B, EBAG9, EID2B,
ELAVL3, ENPP4, ESYT2, EXTL1, FAIM2, FBXL6, FCRLA, FKBP15, FOSL1, FSCN2, GADD45A, GART, GCC2, GFPT1, GNAI3, GP5, GPR61, GRIP2, GTF2H4, HCFC1R1, HMBS, HNRNPH1, HSD17B2, IFNA1, IFNA10,
IFNA13, IFNA14, IFNA16, IFNA17, IFNA2, IFNA21, IFNA4, IFNA5, IFNA6, IFNA7, IFNA8, IGFBP7, IL1R1, INPP5K, IRF5, ITM2B, JMJD8, KCNN3, KLHDC10, LAMP1, LGR4, LMO4, LRRC8C, LYST, MAN1B1,
MAP4K2, MBD2, MED30, METTL18, MIF4GD, MIS18BP1, MMP21, MMUT, MPO, MRPL46, MTBP, MYO1A, NARS1, NAXD, NCOA6, NEU2, NIFK, NOD1, NPL, NT5C, NUP35, OR2D2, ORM1, ORM2, OXR1,
PCDHGA5, PDCD1LG2, PELI1, PHF14, PIGV, PITPNA, PLEKHF2, PNPLA8, POM121, POM121B, POM121C, PPME1, PRCP, PRR11, PRR29, PSMB6, PSME3IP1, PTPRO, PYM1, R3HCC1L, RAB4A, RASAL2, RBPMS2, REEP5, RHOBTB3,
RNF24, RPL10A, RPS24, RUFY4, SACK1F, SAMHD1, SCOC, SEC16A, SELENOP, SERPINI1, SF3B5, SHISA5, SLBP, SLC23A1, SLC30A2, SLC3A2, SLC71A1, SMAD6, SMYD3, SNX12, SPAG4, SPTBN1, SRSF9, STAMBPL1, STOX2,
SYT11, TARS1, TBC1D8, TGIF1, THUMPD2, TLE5, TMCC3, TMEM154, TMPRSS9, TNFSF15, TOR4A, TRA2A, TRIM16, TRIM16L, TRMT44, TTLL13, UBASH3B, UCK2, UNC5A, USF1, VEPH1, VSIG8, WDR24, YBX2, ZDHHC5,
ZKSCAN3, ZKSCAN4, ZNF235, ZNF746, ZZEF1

Study: PMC9170563
